microRNA set: Cldn2
Species: Mus musculus
Database: miEAA, miRTarBase mature

microRNAs (1):
mmu-miR-124-3p
